# adductor operculi

Organism: Danio rerio
Source: ZFIN single-gene phenotypes, by affected structure or process
Aspect: zebrafish anatomy

Is a dorsal, paired hyoid muscle that moves the auditory capsules with the opercles.

Genes whose perturbation gives this phenotype (6):
- artnb (artemin b): (has fewer parts of type skeletal muscle cell) WT + MO1-artnb ZDB-PUB-110517-3
- ext2 (exostosin glycosyltransferase 2): (shortened) ext2<to273b/to273b> ZDB-PUB-140513-351; (increased width) ext2<to273b/to273b> ZDB-PUB-140513-351
- gdf3 (growth differentiation factor 3): (absent) gdf3<fb20a/fb20a> ZDB-PUB-180802-10
- gfra3 (GDNF family receptor alpha 3): (myoblast decreased amount) gfra3<hh024/hh024> ZDB-PUB-110517-3; (physical object quality) gfra3<hh024/hh024> ZDB-PUB-110517-3; (has fewer parts of type skeletal muscle cell) gfra3<hh024/hh024> ZDB-PUB-110517-3
- ret (ret proto-oncogene receptor tyrosine kinase): (has fewer parts of type skeletal muscle cell) ret<hu2846/hu2846> ZDB-PUB-110517-3
- tbx1 (T-box transcription factor 1): (absent) tbx1<tu285/tu285> ZDB-PUB-180802-10

Identifier: ZFA:0000465
Synonyms: adductor opercula; adductor operculae
Parent terms: is a hyoid muscle
